# lingual-facial-buccal dyskinesia

Organism: Homo sapiens
Source: Harmonizome dataset DISEASES Text-mining Gene-Disease Association Evidence Scores
Set type: disease
Association: gene-disease associations from automated text-mining of biomedical literature
Measurement: association by text-mining

Genes (33):
CAT, SOD2, KEL, GRIN3B, GRIN3A, HTR2C, DRD3, GRIN2B, GRIN1, GSR, GRIN2A, HM13, PPP1R1B, OMD, RGS2, B4GALNT2, HTR2A, PTS, DRD4, HSPG2, NRG1, HTR1A, GPX5, GPX4, CYP1A2,
ACHE, GPX1, PTPRD, CNR1, OPRM1, DRD2, BCO1, COMT
